Set: Basal transcription factors
Species: Drosophila melanogaster
Database: FlyEnrichr library KEGG 2019
Set type: genes taking part in a curated pathway

Genes (39):
- can (cannonball)
- Cdk7 (Cyclin-dependent kinase 7)
- CycH (Cyclin H)
- hay (haywire)
- Mat1 (Menage a trois 1)
- mia (meiosis I arrest)
- mrn (marionette)
- sa (spermatocyte arrest)
- Ssl1 (Suppressor of stem-loop mutation)
- Taf1 (TBP-associated factor 1)
- Taf10 (TBP-associated factor 10)
- Taf10b (TBP-associated factor 10b)
- Taf11 (TBP-associated factor 11)
- Taf12 (TBP-associated factor 12)
- Taf12L (TBP-associated factor 30kD subunit alpha-2)
- Taf13 (TBP-associated factor 13)
- Taf2 (TBP-associated factor 2)
- Taf3 (TBP-associated factor 3)
- Taf4 (TBP-associated factor 4)
- Taf5 (TBP-associated factor 5)
- Taf6 (TBP-associated factor 6)
- Taf7 (TBP-associated factor 7)
- Taf8 (TBP-associated factor 8)
- Taf9 (TBP-associated factor 9)
- Tbp (TATA binding protein)
- Tfb1 (Transcription factor B1)
- Tfb4 (Transcription factor B4)
- Tfb5 (Transcription factor B5)
- TfIIA-L (Transcription factor IIA L)
- TfIIA-S (Transcription-factor-IIA-S)
- TfIIB (Transcription factor IIB)
- TfIIEalpha (Transcription factor IIEalpha)
- TfIIEbeta (Transcription factor IIEbeta)
- TfIIFalpha (Transcription factor IIFalpha)
- TfIIFbeta (Transcription factor TFIIFbeta)
- Trf (TBP-related factor)
- Trf2 (TATA box binding protein-related factor 2)
- wda (will decrease acetylation)
- Xpd (Xeroderma pigmentosum D)
